# Esmolol

Organism: Homo sapiens
Source: Harmonizome dataset HMDB Metabolites of Enzymes
Set type: metabolite
Association: protein-metabolite associations by manual literature curation
Measurement: association by literature curation

A carboxylic ester that is methyl 3-(4-hydroxyphenyl)propanoate in which the hydrogen attached to the phenoic hydroxy group is substituted by a 2-hydroxy-3-(isopropylamino)propyl group. A cardioselective and short-acting beta1 receptor blocker with rapid onset but lacking intrinsic sympathomimetic and membrane-stabilising properties, it is used as the hydrochloride salt in the management of supraventricular arrhythmias, and for the control of hypertension and tachycardia during surgery. (Chemical Entities of Biological Interest Ontology, CHEBI_4856)

Genes (1):
ADRB1

Link: http://www.hmdb.ca/metabolites/HMDB14333
